Organism: Homo sapiens
Source: miEAA, miRTarBase mature

microRNAs (23):
hsa-miR-2278, hsa-miR-4252, hsa-miR-1285-3p, hsa-miR-340-3p, hsa-miR-3187-5p, hsa-miR-939-3p, hsa-miR-6720-5p, hsa-miR-6827-3p, hsa-miR-6512-3p, hsa-miR-508-5p, hsa-miR-766-3p, hsa-miR-6849-3p, hsa-miR-4793-3p, hsa-miR-5189-5p, hsa-miR-4696, hsa-miR-612, hsa-miR-6860, hsa-miR-7703, hsa-miR-661, hsa-miR-1292-5p, hsa-miR-4432, hsa-miR-451b, hsa-let-7b-5p

microRNA set: PSMG4
